Organism: Homo sapiens
Source: DSigDB
Evidence: kinase inhibitor profiling, Roche panel

Targets (6):
- LYN (LYN proto-oncogene, Src family tyrosine kinase): Ki 3.98107 nM
- EGFR (epidermal growth factor receptor): Ki 3.98107 nM
- IGF1R (insulin like growth factor 1 receptor): Ki 10.0 nM
- ERBB2 (erb-b2 receptor tyrosine kinase 2): Ki 6.30957 nM
- ERBB4 (erb-b2 receptor tyrosine kinase 4): Ki 6.30957 nM
- MAP4K5 (mitogen-activated protein kinase kinase kinase kinase 5): Ki 5.01187 nM

Compound: CHEMBL1090360
